Structure: SM lineage cell hermaphrodite
Species: Caenorhabditis elegans
Database: WormBase anatomy annotations
Description: An SM lineage cell in a hermaphrodite animal.
Identifier: WBbt:0008603
Parent terms: is a SM lineage cell

Genes expressed here (1):
- lin-12 (lin-12/Notch intracellular domain): WBPaper00044842
